Phenotype: club-shaped femur
Species: Mus musculus
Database: Mouse Genome Informatics, Mammalian Phenotype annotations of single-gene genotypes
Description: an abnormal conformation of the femur that becomes gradually enlarged at one end
Identifier: MP:0030791
Synonyms: club-like femur
Parent terms: is a abnormal femur morphology

Genes whose perturbation gives this phenotype (2):
- Acp5 (acid phosphatase 5, tartrate resistant): Acp5<tm1Ahdm>/Acp5<tm1Ahdm> PMID:8898228
- Ank (progressive ankylosis): Ank<tm1.1Ejr>/Ank<tm1.1Ejr> PMID:19257826; Ank<tm1.1Ejr>/Ank<+> PMID:19257826
